Disease: laryngeal squamous cell carcinoma
Species: Saccharomyces cerevisiae S288C
Database: Alliance of Genome Resources disease annotations
Description: A laryngeal carcinoma that has material basis in squamous cells.
Identifier: DOID:2876
Synonyms: epidermoid carcinoma of the larynx; squamous cell carcinoma of larynx
Parent terms: is a squamous cell carcinoma; is a laryngeal carcinoma
Evidence codes: IEA electronic annotation

Associated genes (8):
- MLH1 (mismatch repair ATPase MLH1): marker via orthology, IEA based on MLH1 (Hsa)
- CTA1 (catalase A): marker via orthology, IEA based on CAT (Hsa)
- CDC73 (Cdc73p): marker via orthology, IEA based on CDC73 (Hsa)
- HCM1 (Hcm1p): marker via orthology, IEA based on FOXL2 (Hsa)
- MSH2 (mismatch repair ATPase MSH2): marker via orthology, IEA based on MSH2 (Hsa)
- CTT1 (catalase T): marker via orthology, IEA based on CAT (Hsa)
- PLC1 (phosphatidylinositol phospholipase C): marker via orthology, IEA based on PLCG1 (Hsa)
- AAH1 (adenine deaminase): marker via orthology, IEA based on ADA (Hsa)
